Organism: Sus scrofa
Source: Gene Ontology annotations
Aspect: biological process
Evidence codes: IEA electronic annotation

Genes annotated directly (1):
- WNT1 (Wnt family member 1): involved in, IEA

GO term: positive regulation of insulin-like growth factor receptor signaling pathway
Any process that increases the frequency, rate or extent of insulin-like growth factor receptor signaling.
Identifier: GO:0043568
Synonyms: positive regulation of IGF receptor signaling pathway; positive regulation of IGF receptor signalling pathway; positive regulation of insulin-like growth factor receptor signalling pathway; up regulation of insulin-like growth factor receptor signaling pathway; up-regulation of insulin-like growth factor receptor signaling pathway; upregulation of insulin-like growth factor receptor signaling pathway
Parent terms: is a positive regulation of signal transduction; is a regulation of insulin-like growth factor receptor signaling pathway
Regulates: positively regulates insulin-like growth factor receptor signaling pathway
